# mRNA cleavage and polyadenylation specificity factor complex

Organism: Canis lupus familiaris
Source: Gene Ontology annotations
Aspect: cellular component
Evidence codes: IBA biological aspect of ancestor; IEA electronic annotation

A multisubunit complex that binds to the canonical AAUAAA hexamer and to U-rich upstream sequence elements on the pre-mRNA, thereby stimulating the otherwise weakly active and nonspecific polymerase to elongate efficiently RNAs containing a poly(A) signal.

Genes annotated directly (2):
- CPSF2 (cleavage and polyadenylation specific factor 2): part of, IEA; IBA
- TUT1 (terminal uridylyl transferase 1, U6 snRNA-specific): colocalizes with, IEA

Genes annotated directly: part of, IEA (5):
- A0A8I3S188
- CPSF4 (cleavage and polyadenylation specific factor 4)
- CSTF2 (cleavage stimulation factor subunit 2)
- SYMPK (symplekin scaffold protein)
- ZC3H3 (zinc finger CCCH-type containing 3)

Genes annotated directly: part of, IBA; IEA (6):
- CPSF1 (cleavage and polyadenylation specific factor 1)
- CPSF3 (cleavage and polyadenylation specific factor 3)
- CPSF7 (cleavage and polyadenylation specific factor 7)
- CSTF2T (cleavage stimulation factor subunit 2 tau variant)
- FIP1L1 (factor interacting with PAPOLA and CPSF1)
- WDR33 (WD repeat domain 33)

Genes annotated directly: part of, IBA (4):
A0A8I3NJH8, A0A8I3PB68, A0A8I3PWM5, LOC119876134

Identifier: GO:0005847
Parent terms: is a mRNA cleavage factor complex
